# larval VUM neuron

Organism: Drosophila melanogaster
Source: FlyBase phenotype annotations (phenotypic class, or the anatomical structure affected)

The cell body of the VUM neuron is located medially in the ventral and posterior cortex region of the neuromere. Fibers from VUM neurons run tightly fasciculated dorsally towards the neuropil where they separate to form a motorneuronal projection bifurcating in the dorsal part of the anterior commissure, and an interneuronal projection bifurcating in the ventral part of the posterior commissure (Bossing and Technau, 1994). There are usually six VUM neurons per neuromere in the late embryo and larva.

Genes whose perturbation gives this phenotype (10):
- dock (dreadlocks): dock<13421> PMID:10766742
- GlcAT-P (Glucuronyltransferase P): GlcAT-P<brv1> (larval stage) PMID:22132223
- Hem (HEM-protein): Hem<unspecified> PMID:10766742
- jing (jing): jing<3> PMID:12015288
- lola (longitudinals lacking): lola<5D2> PMID:8050351; lola<2B13> PMID:8050351
- rho (rhomboid): rho<PΔ38> PMID:8068547
- S (Star): S<1> PMID:8068547
- sim (single-minded): sim<5> PMID:8068547
- sli (slit): sli<2> PMID:8068547
- tgo (tango): tgo<1> PMID:9409674

Further genes annotated to more specific terms (5):
N, eve, oc, mam, comm

Identifier: FBbt:00001592
Synonyms: ventral unpaired median neuron; VUM-cluster neurons
Parent terms: is a larval ventral midline neuron
Child terms with annotated genes: V neuron (1); larval VUM motor neuron (6); larval VUM interneuron (7)
